AS-605240
Homo sapiens, Probes & Drugs

Targets (16):
- CLK1 (CDC like kinase 1): biochemical pActivity 7.16
- CSNK2B (casein kinase 2 beta): biochemical pActivity 7.7
- PIK3CB (phosphatidylinositol-4,5-bisphosphate 3-kinase catalytic subunit beta): inhibitor; biochemical pActivity 6.57
- MAOB (monoamine oxidase B): inhibitor; biochemical pActivity 4.89
- CSNK2A2 (casein kinase 2 alpha 2): biochemical pActivity 7.7
- DYRK1B (dual specificity tyrosine phosphorylation regulated kinase 1B): cellular pActivity 7.1
- PIK3CA (phosphatidylinositol-4,5-bisphosphate 3-kinase catalytic subunit alpha): inhibitor; biochemical pActivity 7.22
- RAB9A (RAB9A, member RAS oncogene family): biochemical pActivity 5.49
- DYRK1A (dual specificity tyrosine phosphorylation regulated kinase 1A): cellular pActivity 6.66
- PIK3CG (phosphatidylinositol-4,5-bisphosphate 3-kinase catalytic subunit gamma): inhibitor; biochemical pActivity 8.1
- PIK3CD (phosphatidylinositol-4,5-bisphosphate 3-kinase catalytic subunit delta): inhibitor; biochemical pActivity 6.52
- MTOR (mechanistic target of rapamycin kinase): cellular pActivity 4.78
- NPC1 (NPC intracellular cholesterol transporter 1): biochemical pActivity 4.99
- DYRK2 (dual specificity tyrosine phosphorylation regulated kinase 2): cellular pActivity 7.0
- CISD1 (CDGSH iron sulfur domain 1): biochemical pActivity 5.49
- CSNK2A1 (casein kinase 2 alpha 1): biochemical pActivity 7.7
